# Translation

Organism: Homo sapiens
Source: Enrichr library Elsevier Pathway Collection
Set type: genes taking part in a curated pathway
Resource: http://www.transgene.ru/disease-pathways/

Genes (44):
CARS1 EEF1A1 FARS2 LARS2 DARS1 EEF2 GSPT1 AARS1 EIF1 TPT1 EEF1B2 EEF1A2 VARS1 QARS HARS1 PABPC1 MARS1 NARS1 RPS6KB1 EEF1G EIF4A1 FARSA RPS6KA1 ABCE1 EPRS1
ETF1 EIF4G1 TARS1 EEF1D RARS1 GARS1 YARS1 LARS1 EIF5B MARS2 KARS1 IARS1 TRM-CAT4-3 WARS1 EIF4E SARS1 RPS6KB2 KTN1 EEF2K
